Disease: Exacerbation of allergic asthma
Species: Homo sapiens
Database: DisGeNET, all sources
UMLS: C4546431
Class: Disease or Syndrome

Score below 0.1, mostly text-mined (11):
CRK, MAPK14, MAPK1, CCL17, XBP1, AIMP2, GRAP2, NOD1, AHSA1, RNF19A, POLDIP2
